# NONMMUG031951

Organism: Mus musculus
Source: miEAA, NPInter mature

microRNAs (3):
- mmu-miR-146a-5p
- mmu-miR-146b-5p
- mmu-miR-96-5p
